Gene set: increased cellular sensitivity to gamma-irradiation
Species: Mus musculus (genes given as human orthologs)
Database: Harmonizome dataset MPO Gene-Phenotype Associations
Description: increased incidence of cell death following exposure to gamma-irradiation (Mammalian Phenotype Ontology, MP_0002007)
Link: http://www.informatics.jax.org/searches/Phat.cgi?id=MP:0002007
Set type: phenotype
Association: gene-phenotype associations from phenotyping studies of knockout mice
Measurement: association by various assays depending on phenotype

Genes (47):
CRADD SOD2 ATM ERCC3 CDKN1A XRCC2 PNP BRCA1 AKT1 RNF8 HIF1A XRCC4 MCM8 MCM9 COPS6 TP73 NHEJ1 PARP14 ELAVL1 RAD50 UIMC1 XRCC6 MCPH1 STAT6 APEX1
RAD54L HMGN1 PTGS1 NINJ1 DCLRE1C SWAP70 NBN RAD51 RAD9B LIG4 FEN1 CCNG1 MXD3 PARP2 CDC25A BAD TIGAR EEF1A2 SIRT1 CREBBP RAD54B PRKDC
